Organism: Homo sapiens
Source: Enrichr library BioPlex 2017
Set type: proteins that physically interact with the named protein or belong to its complex
Resource: http://bioplex.hms.harvard.edu/

Genes (43):
AGBL2, AKAP9, AKT2, ASPDH, ATAD1, CCDC51, CDK5R1, CFAP300, CFAP97D1, CFHR3, CIART, EBNA1BP2, H1-6, HAS3, KANSL1, LGALS9C, LTAP1, MAGEA10, NINL, PCGF2, PDLIM5, PKIG, POC1B, POF1B, POTEB,
RHOBTB2, RRM2B, SCG3, SEMA6D, SEPTIN2, SINHCAF, SLC25A48, SLC47A1, STK17B, STOX1, TIMM44, TMEM205, TPM1, WAC, YIPF1, ZNF22, ZNF250, ZNF704

Set: TPM2
